regulation of hair cycle
Bos taurus, Gene Ontology annotations

Any process that modulates the frequency, rate or extent of the cyclical phases of growth (anagen), regression (catagen), quiescence (telogen), and shedding (exogen) in the life of a hair.

Identifier: GO:0042634
Parent terms: is a regulation of multicellular organismal process
Regulates: regulates hair cycle
Child terms with annotated genes: positive regulation of hair cycle (2); regulation of hair follicle development (6)
Aspect: biological process
Evidence codes: IEA electronic annotation

Genes annotated directly: involved in, IEA (5):
- BMAL1 (basic helix-loop-helix ARNT like 1)
- CLOCK (clock circadian regulator)
- EPS8L3 (EPS8 signaling adaptor L3)
- NIPBL (NIPBL cohesin loading factor)
- PER1 (period circadian regulator 1)

Further genes annotated to more specific terms (8):
- FERMT1 (FERM domain containing kindlin 1)
- HPSE (heparanase)
- PKP3 (plakophilin 3)
- TERT (telomerase reverse transcriptase)
- TGFB2 (transforming growth factor beta 2)
- TRADD (TNFRSF1A associated via death domain)
- TSKU (tsukushi, small leucine rich proteoglycan)
- WNT5A (Wnt family member 5A)
